Set: LFQ-LDpre POD5
Species: Homo sapiens
Database: Enrichr library Enrichr Users Contributed Lists 2020
Set type: gene lists contributed by users
Resource: https://maayanlab.cloud/Enrichr

Up-regulated or higher (204):
ACACA, ACAD9, ACOX1, ADD1, ADNP, ADSL, AFG2B, AGT, ALDH6A1, AMOT, ANXA7, AP1M2, AP3D1, APCS, APOA2, APOB, APOC3, ARFIP1, ARHGAP1, ATAD3A, ATAD3B, ATAD3C, ATG3, ATXN2, BAG2,
BCLAF1, BLMH, BTF3L4, C6, C8A, CAPRIN1, CCDC25, CDK11A, CDK11B, CDK2, CEP170, CHD4, CHTOP, CLPP, CNN3, CNOT3, CNPY3, COLGALT1, COPS2, CORO1C, CPB2, CPD, CPSF2, CSTF1, CYB5R3,
CYC1, DAP3, DARS2, DBNL, DCTN1, DCTN2, DCTPP1, DDOST, DENR, DERA, DNAJB11, DNAJC9, DYNC1I2, DYNLRB1, EIF2S2, EIF3K, EML2, ESF1, ESRP1, EWSR1, EXOSC2, F13A1, F13B, F2, FAU,
FECH, FKBP5, GABARAPL2, GAK, GID8, GINS4, GNL2, GPS1, GSTM3, GTF2F1, GTPBP1, GTPBP10, HARS2, HAT1, HINT1, HMGB1, HNRNPH3, HNRNPLL, HTATSF1, IDH3A, IGF2R, IGHV6-1, IKBIP, IMPDH1, INTS3,
ITGA6, ITGAV, ITIH1, KDM1A, KPNA4, KRI1, KRR1, LAMB1, LLPH, LYPLA2, MAGEB1, MAGEB2, MAGEB4, MAP2K1, METAP2, MGST1, MMS19, MOB1A, MRPL11, MRPS31, MRPS9, MSH2, MTA2, MTHFD2, NAE1,
NDUFA7, NDUFA9, NDUFB4, NDUFV2, NHLRC2, NHP2, NIPSNAP3A, NIPSNAP3B, NKRF, NOB1, NUP153, NUP35, NUP88, OCIAD1, PAF1, PAK1, PAPSS1, PAXBP1, PCYT2, PDAP1, PDHX, PLG, PMVK, PNPT1, PON2,
PPME1, PPP1CC, PPP1R7, PPP2R5D, PSMB6, PSMD10, PSME2, PSMF1, PWP1, RAB3A, RAD23B, RALA, RANBP3, RANBP9, RBM10, RFC4, RFC5, RHOT2, RNF20, RNPS1, RPRD1B, SAFB2, SERPIND1, SF3A2, SMARCA5,
SMC4, SNRPD1, SNX1, SQSTM1, SRP68, STAMBP, STOML2, SUPT5H, TBC1D13, TCEA1, TFAM, TIMM8A, TMED2, TOMM22, TRA2A, TSNAX, TST, TTR, TUBG1, TUBGCP2, UBA6, UBR5, UGGT2, UROD, UTP6,
WBP2, XPO7, ZC3HAV1, ZPR1
